Gene set: Infantile multisystem neurologic-endocrine-pancreatic disease ORPHA:456312
Species: Homo sapiens
Database: Enrichr library Orphanet Augmented 2021
Set type: genes associated with a disease
Resource: http://www.orphadata.org/

Genes (101):
DDIAS, SEH1L, EXOSC3, SRP19, EIF3M, EIF2S1, PUS7, DKC1, TOMM5, GRPEL1, NUP37, TATDN1, NUDCD1, GINS3, PSMG1, CSTF1, GNL2, UMPS, METTL2A, DCAF13, PIGW, PSMA4, TIMM8A, RPP30, GTPBP4,
BRIX1, EEF1E1, TEFM, MRPS17, WDR12, SSBP1, PWP1, TRMT10C, RSL1D1, UTP15, MAK16, NIP7, TIMCC, TEX10, NOP58, MIX23, PA2G4, COA7, SAAL1, TIPIN, TFB2M, POLR1C, CHAC2, LLPH, TARS1,
MRPS23, PTRH2, YARS2, PRPF4, ORC5, RPF2, CENPL, PSMA3, DDX55, NANP, UTP6, COA4, PSMA5, POLR1B, COIL, MRPL46, PDSS1, PNO1, WDR43, NUP35, NOP16, RAE1, NIFK, NOL10, GART,
LRR1, MRPS22, MRTO4, MAGOHB, RARS1, SNRPE, MRPL22, UTP14A, SNRPD1, WDR75, PUM3, ALG8, TMA16, NME1, RAN, RPP40, SNRPG, MRPL3, PSMD12, LSM5, TAF9, NOL11, PSMD14, EXOSC2, POP1,
TIMM17A
